Organism: Homo sapiens
Source: miEAA, NPInter mature

microRNAs (34):
- hsa-miR-7-2-3p
- hsa-miR-29b-2-5p
- hsa-miR-199a-5p
- hsa-miR-154-3p
- hsa-miR-582-3p
- hsa-miR-208a-3p
- hsa-miR-192-3p
- hsa-miR-200c-3p
- hsa-miR-429
- hsa-miR-486-3p
- hsa-miR-215-5p
- hsa-miR-491-3p
- hsa-miR-33a-3p
- hsa-miR-502-5p
- hsa-miR-376c-3p
- hsa-miR-18b-5p
- hsa-miR-205-5p
- hsa-miR-218-1-3p
- hsa-miR-409-5p
- hsa-miR-382-5p
- hsa-miR-542-3p
- hsa-miR-199b-5p
- hsa-miR-216a-3p
- hsa-miR-3681-3p
- hsa-miR-488-3p
- hsa-miR-501-3p
- hsa-miR-217-5p
- hsa-miR-200b-5p
- hsa-miR-409-3p
- hsa-miR-499a-3p
- hsa-miR-186-3p
- hsa-miR-29a-5p
- hsa-miR-140-3p
- hsa-miR-208b-3p

microRNA set: ZEB1-AS1
